# CHD3-related developmental delay-speech delay-intellectual disability-abnormalities of vision-facial dysmorphism syndrome

Organism: Homo sapiens
Source: Orphanet rare diseases and associated genes

A rare, genetic, multiple congenital anomalies/dysmorphic syndrome characterized by moderate to severe intellectual disability, developmental delay, macrocephaly, speech delay, and hypotonia. Dysmorphic facial features include a high, broad, and/or prominent forehead, laterally sparse eyebrows, widely spaced and deeply-set eyes, narrow palpebral fissures, low-set ears, full/prominent cheeks, midface hypoplasia, thin upper lip, and a pointed chin. Additional variable manifestations include joint laxity, abnormality of vision (including hypermetropia, strabismus, and cerebral visual impairment), genital abnormalities in males, and inguinal, umbilical, or hiatal hernia.

Associated genes (1):
- CHD3 (chromodomain helicase DNA binding protein 3): disease-causing germline mutation(s), PMID:30397230

Identifier: ORPHA:599082
Parent terms: is a Multiple congenital anomalies/dysmorphic syndrome-intellectual disability; is a Genetic multiple congenital anomalies/dysmorphic syndrome-intellectual disability
